Organism: Homo sapiens
Source: Harmonizome dataset NURSA Protein Complexes
Set type: protein complex
Association: protein-protein complex associations by identification of protein in complex recovered using IP-MS
Measurement: protein complex by immuno-precipitation followed by mass spectrometry

Genes (81):
ACTG1, ACTG2, AXIN1, BACH1, BIN1, BIN2, C8B, CLTC, CRMP1, DDX17, DDX21, DDX5, DLAT, DLST, DNM2, EEF1A1, EEF1A2, ESCO1, FAM120B, FAM193A, FLNA, GAPDH, GOLGA2, GTF2IRD1, HNRNPK,
HSPA1B, HSPA1L, HSPA2, HSPA5, HSPA6, HSPA8, KDM1A, KHSRP, KIFC1, KPNA1, LDHA, LMNA, LOC388813, LRFN3, MANEA, MATR3, MCM5, MDC1, MKI67, NPM1, NUCLEOLIN, NUMA1, OR8S1, PARD3, PCBP2,
PCBP3, PDCD10, PDHX, POLR1A, PTBP2, RANGAP1, RARS1, RBBP7, RBM28, RFC3, RPL8, RPS8, SMARCA5, SMCHD1, TOP1, TOP2A, TOP2B, TRIM21, TRIM25, TRIP11, TUBA1C, TUBA3E, TUBA4A, TUBB, TUBB2A,
TUBB4B, TUBB6, WTAP, YWHAE, ZMYM1, ZNF563

Gene set: NB106A (BIN1)
